GO0045087 innate immune response
Mus musculus, miEAA, miRWalk GO mature

microRNAs (21):
- mmu-let-7e
- mmu-let-7e-5p
- mmu-miR-124-3p
- mmu-miR-127-3p
- mmu-miR-134-5p
- mmu-miR-135b-5p
- mmu-miR-146a-5p
- mmu-miR-149-5p
- mmu-miR-155-5p
- mmu-miR-15a-5p
- mmu-miR-17-5p
- mmu-miR-223-3p
- mmu-miR-301b-3p
- mmu-miR-30e-5p
- mmu-miR-324-3p
- mmu-miR-340-5p
- mmu-miR-34b-5p
- mmu-miR-375-3p
- mmu-miR-425-5p
- mmu-miR-541-5p
- mmu-miR-9-5p
